GO term: naphthalene catabolic process
Species: Sus scrofa
Database: Gene Ontology annotations
Description: The chemical reactions and pathways resulting in the breakdown of naphthalene.
Identifier: GO:1901170
Synonyms: naphthalene breakdown; naphthalene catabolism; naphthalene degradation
Parent terms: is a hydrocarbon catabolic process
Aspect: biological process
Evidence codes: IEA electronic annotation

Genes annotated directly (1):
- CYP2F1 (cytochrome P450 family 2 subfamily F member 1): involved in, IEA
